autosomal recessive limb-girdle muscular dystrophy type 28
Caenorhabditis elegans, Alliance of Genome Resources disease annotations

An autosomal recessive limb-girdle muscular dystrophy characterized by progressive muscle weakness affecting the proximal and axial muscles of the upper and lower limbs that has material basis in homozygous or compound heterozygous mutation in the HMGCR gene on chromosome 5q13.

Identifier: DOID:0061130
Synonyms: autosomal recessive limb-girdle muscular dystrophy-28; LGMDR28; Limb-girdle, type 28R; MYOPATHY, LIMB-GIRDLE, ADULT-ONSET
Parent terms: is a autosomal recessive limb-girdle muscular dystrophy
Evidence codes: IEA electronic annotation

Associated genes (1):
- hmgr-1 (3-hydroxy-3-methylglutaryl coenzyme A reductase): implicated via orthology, IEA based on HMGCR (Hsa)
